negative regulation of skeletal muscle tissue development
Homo sapiens, miEAA, miRPathDB GO Biological process mature

microRNAs (4):
hsa-miR-144-3p, hsa-miR-16-1-3p, hsa-miR-29a-3p, hsa-miR-29b-3p
